Compound: Pentetic acid
Species: Homo sapiens
Database: DSigDB
Evidence: approved drug, PubChem bioassay activity

Targets (2):
- ATAD5 (ATPase family AAA domain containing 5): Potency 26.6032 uM; ATAD5 Potency (uM) 26.6032 uM
- GMNN (geminin DNA replication inhibitor): Potency 23.715 uM
